BL1019 (INTS5)
Homo sapiens, Harmonizome dataset NURSA Protein Complexes

Set type: protein complex
Association: protein-protein complex associations by identification of protein in complex recovered using IP-MS
Measurement: protein complex by immuno-precipitation followed by mass spectrometry

Genes (268):
ACTA2, ACTB, ACTC1, ACTG1, ACTL6A, AFAP1, AFF4, ALDOA, ANXA1, ANXA2, APOA1, ATF7, B3GLCT, C3, CALM2, CALU, CANX, CAP1, CCT4, CCT6A, CCT8, CEP170, CFL1, CLASP1, CLASP2,
CLTC, CNOT2, COP1, CPSF7, CSTB, CT55, DDB1, DDX17, DDX21, DDX3X, DDX46, DDX5, DIDO1, DMAP1, DNAJA1, DSG1, DSP, EEF1A1, EEF1A2, EEF1D, EEF1G, EFTUD2, EIF4A1, EIF4A2, EMSY,
ENO1, FAM89A, FGA, FLG2, FLNA, GAPDH, GATAD2A, GATAD2B, GPI, GPN1, GPN3, GRIP1, GTF2I, GTF3C1, H1-2, H2AJ, H2BC21, H2BC6, HCFC1, HDAC1, HDAC2, HIRA, HNRNPA1, HNRNPA2B1, HNRNPD,
HNRNPH2, HNRNPK, HNRNPM, HNRNPU, HNRNPUL2, HRNR, HSP90AB1, HSPA1B, HSPA1L, HSPA5, HSPA6, HSPA8, HSPA9, HSPB1, ICE2, INIP, INO80E, INTS1, INTS10, INTS11, INTS12, INTS13, INTS14, INTS15, INTS2,
INTS3, INTS4, INTS5, INTS6, INTS6L, INTS7, INTS8, INTS9, IQCB1, JPT2, KCTD3, KDM1A, KDM5C, KHSRP, LARS1, LDHA, LMNA, LMNB1, LMNB2, MAD1L1, MAP4, MAP7, MAP7D3, MAPT, MARS1,
MATR3, MED14, MKI67, MLLT1, MRTFB, MTA2, MTA3, MYCBP, NABP2, NCAPG, NCOR1, NME2, NPM1, NUCLEOLIN, NUMA1, NXF1, PARG, PARP1, PBRM1, PCBP1, PCBP2, PDS5A, PEBP1, PFDN2, PFN1,
PHF8, PHGDH, PKM, POLDIP3, POLR2A, POLR2B, POLR2C, POLR2D, POLR2E, POLR2G, POLR2H, POLR2J, POLR2L, PPIA, PPP2CB, PPP2R1A, PPP2R1B, PQBP1, PRDX1, PRKDC, PSMB5, PTMS, PUF60, RANGAP1, RBBP4,
RBM39, RCN1, RCOR1, RFC1, RFC3, RIF1, RPL10A, RPL11, RPL13A, RPL18, RPL31, RPL5, RPL7, RPL7A, RPL8, RPLP0, RPLP1, RPLP2, RPS13, RPS14, RPS18, RPS25, RPS27A, RPS3, RUVBL1,
RUVBL2, S100A4, S100A9, S100P, SEC16A, SET, SFPQ, SHKBP1, SMARCA1, SMARCA4, SMARCA5, SMARCAD1, SMARCC2, SMC1A, SMC3, SNRPD3, SNRPE, SOD1, SORBS2, SPTAN1, SPTBN4, SRP14, SRP54, STK40, STMN1,
SUMO2, SUPT16H, SUPT4H1, SUPT5H, SYMPK, TAGLN2, TARDBP, TBCA, TKT, TMPO, TOP2A, TP53BP1, TPI1, TPR, TRIB1, TRIM28, TTF2, TUBA1A, TUBA1B, TUBA1C, TUBA3C, TUBA3E, TUBA4A, TUBAL3, TUBB,
TUBB2A, TUBB2B, TUBB3, TUBB4B, TXN, U2AF1, UBA1, UBA52, UBN1, VIM, WBP11, YWHAE, ZC3H4, ZMYND8, ZNF516, ZNF592, ZNF609, ZNF687
